Set: Nonsyndromic Deafness
Species: Homo sapiens
Database: Harmonizome dataset DisGeNET Gene-Disease Associations
Description: An auditory system disease that is associated with permanent hearing loss caused by damage to structures in the inner ear and/or the middle ear, which is not associated with other signs and symptoms. (Human Disease Ontology, DOID_0050563)
Link: https://www.disgenet.org/browser/0/1/0/C3711374
Set type: disease
Association: gene-disease associations curated from genetic association studies
Measurement: genetic association by data aggregation from genome-wide association and other genetic association studies

Genes (148):
POU4F3, HGF, TMC2, MPZL2, DMXL2, DCDC2, TJP2, CD164, MITF, TMTC2, TMIE, PDZD7, LMX1A, TRIOBP, TMEM132E, COL11A2, AIRE, SMIM12, CLDN14, MET, OSBPL2, ACTG1, UCN, OTOGL, RDX,
CIB2, MYH14, GJC3, COL4A6, WHRN, MARVELD2, DIAPH1, SLC17A8, HOMER2, GJB4, CLIC5, TIMM8A, SERPINB6, DNALI1, ADGRV1, LHFPL6, PDE1C, GRXCR2, MYH15, HARS2, OTOG, GJB3, LOXHD1, SULT1E1, CABP2,
ALG10, TGFA, SLC26A4, MCM2, PRPS1, PCDH15, GJB6, TNC, PTGDS, CFAP410, GPSM2, GJA1, NLRP3, WFS1, ESRRB, SMPX, GRHL2, EYA4, NARS2, SYNE4, GIPC3, CDC14A, CCDC50, CLDN9, EPS8L2,
MAP3K8, OTOF, ABCC1, TECTA, USH1C, RAI1, LRP5, PPIP5K2, ROR1, SIX1, TCF3, CRYM, GJB2, POU3F4, GSDME, TSPEAR, ASH1L, GJB7, CEMIP, ASCL1, LRTOMT, COCH, USH2A, MYO1A, BSND,
MYH9, RIPOR2, GJC1, TGFB3, KCNE1, DIABLO, MYO6, TMC1, CIB1, CEACAM16, SLC44A4, USH1G, OTOA, STRC, KCNJ10, MT-CO1, CSTB, ELMOD3, KARS1, ILDR1, GJB1, KITLG, BDP1, CDAN1, TMPRSS3,
MSRB3, MYO15A, TOP2B, PJVK, KCNQ4, FER, ACTB, GRXCR1, ESPN, PNPT1, MYO7A, TPRN, SLC26A5, TBC1D24, GRAP, MYO1F, LHFPL5, CDH23, MSX1, P2RX2, PTPRQ, COL11A1, MYO3A
